Organism: Xenopus laevis
Source: Alliance of Genome Resources disease annotations
Evidence codes: IEA electronic annotation

Associated genes (3):
- igf1.L (insulin like growth factor 1 L homeolog): marker via orthology, IEA based on IGF1 (Hsa)
- igf1.S (insulin like growth factor 1 S homeolog): marker via orthology, IEA based on IGF1 (Hsa)
- znhit3.L (zinc finger, HIT-type containing 3 L homeolog): implicated via orthology, IEA based on ZNHIT3 (Hsa)

Disease: PEHO syndrome
A brain disease that is characterized by extreme cerebellar atrophy due to almost total granule neuron loss.
Identifier: DOID:0080539
Synonyms: infantile cerebellooptic atrophy; PEHO; progressive encephalopathy with edema, hypsarrhythmia, and optic atrophy
Parent terms: is a West syndrome; is a neurodegenerative disease; is a brain edema; is a optic atrophy
